# Attention deficit hyperactivity disorder

Organism: Homo sapiens
Source: Enrichr library Jensen DISEASES
Set type: genes associated with a disease
Resource: http://diseases.jensenlab.org/

Genes (119):
ADAMTS2, ADH1B, AK8, ARSB, ASTN2, ATP2C2, BCL11A, BMPR1B, BZW1, CABP5, CDC42EP3, CDH13, CEP112, CFAP221, CFAP43, CHMP7, CLYBL, CNOT10, CNR1, CNTN4, COL1A2, CREB5, CRYGC, CSMD2, DEPDC1,
DEPDC5, DMRT2, DNM1, DPP10, ELOVL6, ELSPBP1, EMP2, ENTREP2, EREG, FERMT3, FHIT, FOXP1, GPC6, GRIK1, GRIK4, GRM5, HAS3, IL16, IMMP2L, ISX, ITGA11, ITGAE, KCNJ3, KIF16B, KIF6,
LINC02089, LINC02869, LINC02907, LOC389603, LPL, LRRC7, LUZP2, MAP1B, MAP3K7, MBOAT1, MEIS2, MFHAS1, MMP24, MOBP, MTA3, MYT1L, NAPRT, NAV2, NCKAP5, NOS1, NT5DC3, NUCLEOLIN, PAX5, PISD, PIWIL4,
PPM1K, PRMT6, PRR14L, PTHLH, RDH10, REEP5, RIT1, RNF144B, SEM1, SEMA3A, SLC46A3, SLC6A1, SLC9A9, SLCO3A1, SLCO4C1, SMIM21, STIP1, SULF2, SUPT3H, SYT4, TAFA3, TENT4A, TFEB, TLL2, TMX3,
TOP3B, TRA2B, TRIQK, TRPT1, TSHZ2, TUSC3, TYRP1, UGT1A10, UGT1A7, UGT1A8, UGT1A9, UNC5B, ZBTB16, ZMAT4, ZNF365, ZNF385D, ZNF423, ZNF544, ZNF805
